Gene list: Spleen_CT1_Fibroblastic Reticular Cell
Species: Homo sapiens
Database: Harmonizome dataset HuBMAP ASCT+B Augmented with RNA-seq Coexpression
Set type: cell type
Association: gene-cell type associations from curated genetic association studies
Measurement: association by various assays and literature curation

Genes (19):
BST1, C3, CCL19, CCL21, CD74, CFB, CLU, CTSS, CXCL13, CXCL9, DCN, DSC2, ENPP2, IL7, MADCAM1, MFGE8, NGFR, THBD, THY1
